Organism: Caenorhabditis elegans
Source: WormBase anatomy annotations

Genes expressed here (4):
- fozi-1 (Formin-homology and zinc finger domains protein 1): WBPaper00028855
- hlh-8 (Twist-related protein): WBPaper00003174
- inx-3 (Innexin-3): WBPaper00005835
- mls-2 (Homeobox protein mls-2): WBPaper00026712

Structure: M.dr
post-embryonic cell of pedigree M.dr
Identifier: WBbt:0007169
Parent terms: is a post-embryonic cell
